Organism: Homo sapiens
Source: miEAA, GO Annotations indirect mature

microRNAs (5):
hsa-miR-1260b, hsa-miR-146b-5p, hsa-miR-192-5p, hsa-miR-215-5p, hsa-miR-218-5p

microRNA set: extraction of mislocalized protein from mitochondrial outer membrane (GO:0140570)
